# regulation of cell projection organization

Organism: Macaca mulatta
Source: Gene Ontology annotations
Aspect: biological process
Further genes annotated only to more specific terms: 365
Evidence codes: IBA biological aspect of ancestor; IEA electronic annotation

Any process that modulates the frequency, rate or extent of a process involved in the formation, arrangement of constituent parts, or disassembly of cell projections.

Genes annotated directly (5):
- ERMN (ermin): involved in, IBA; IEA
- LRRK2 (leucine rich repeat kinase 2): involved in, IBA
- ARAP1 (ArfGAP with RhoGAP domain, ankyrin repeat and PH domain 1): involved in, IBA
- SEMA4D (semaphorin 4D): involved in, IEA
- CIMAP3 (ciliary microtubule associated protein 3): involved in, IEA; IBA

Identifier: GO:0031344
Synonyms: regulation of cell projection organisation
Parent terms: is a regulation of cellular component organization
Regulates: regulates cell projection organization
Child terms with annotated genes: negative regulation of cell projection organization (85); positive regulation of cell projection organization (188); regulation of cell projection assembly (156); regulation of plasma membrane bounded cell projection organization (363); regulation of neuron projection arborization (6)
